Organism: Xenopus laevis
Source: Alliance of Genome Resources disease annotations
Evidence codes: IEA electronic annotation

Associated genes (2):
- flna.L (filamin A L homeolog): implicated via orthology, IEA based on FLNA (Hsa)
- flna.S (filamin A S homeolog): implicated via orthology, IEA based on FLNA (Hsa)

Further genes annotated to more specific terms (4):
map3k7.L, map3k7.S, sh3pxd2b.L, sh3pxd2b.S

Disease: otopalatodigital syndrome spectrum disorder
A bone development disease characterized by typical facial anomalies and a generalized bone dysplasia with osteodysplastic changes with skeletal dysplasia developing as varying combinations and degrees of undertubulation of the long bones, cortical irregularity and campomelia. Most but not all subtypes are associated with mutations in FLNA on chromosome Xq28.
Identifier: DOID:0111782
Synonyms: fronto-otopalatodigital osteodysplasia; OPD spectrum disorder; OPSD; otopalatodigital spectrum disorder; OTOPALATODIGITAL SYNDROME
Parent terms: is a osteochondrodysplasia; is a Congenital Hand Deformities; is a Craniofacial Abnormalities
Child terms with annotated genes: otopalatodigital syndrome type 1 (2); otopalatodigital syndrome type 2 (2); frontometaphyseal dysplasia (4); Melnick-Needles syndrome (2); Frank-Ter Haar syndrome (2)
